Organism: Mus musculus
Source: Gene Ontology annotations
Aspect: biological process
Evidence codes: IBA biological aspect of ancestor; IDA direct assay; IEA electronic annotation; IGI genetic interaction; IMP mutant phenotype; ISO sequence orthology; ISS sequence or structural similarity

Genes annotated directly (45):
- Dab2ip (disabled 2 interacting protein): involved in, IMP PMID:19948740
- Ndfip1 (Nedd4 family interacting protein 1): acts upstream of or within, IDA (positively regulates protein catabolic process) PMID:17137798; IMP (positively regulates protein catabolic process) PMID:17137798
- Asb9 (ankyrin repeat and SOCS box-containing 9): acts upstream of or within, ISO | involved in, IBA
- Oaz1 (ornithine decarboxylase antizyme 1): involved in, IDA PMID:24967154; IEA; ISO
- Csnk2a1 (casein kinase 2, alpha 1 polypeptide): involved in, ISS
- Fbxl5 (F-box and leucine-rich repeat protein 5): acts upstream of or within, IMP (positively regulates protein catabolic process) PMID:21907140
- Apc (APC, WNT signaling pathway regulator): acts upstream of or within, IMP (positively regulates protein catabolic process) PMID:16478791; ISO
- Ier3 (immediate early response 3): acts upstream of or within, IDA PMID:19096392
- Vgll4 (vestigial like family member 4): involved in, IDA PMID:27720608
- Dact1 (dishevelled-binding antagonist of beta-catenin 1): acts upstream of or within, ISO | involved in, ISO
- Sgsm3 (small G protein signaling modulator 3): involved in, IDA PMID:15709751
- Cul4a (cullin 4A): acts upstream of or within, ISO; ISO PMID:19056892 | involved in, IEA; ISO
- Oaz3 (ornithine decarboxylase antizyme 3): involved in, IDA PMID:24967154
- Trim32 (tripartite motif-containing 32): acts upstream of or within, IDA PMID:16243356 | involved in, IDA PMID:19269368
- Ctsc (cathepsin C): involved in, ISO; IEA
- Asb5 (ankyrin repeat and SOCs box-containing 5): involved in, IBA
- Ddb1 (damage specific DNA binding protein 1): acts upstream of or within, ISO | involved in, IEA; ISO
- Hamp (hepcidin antimicrobial peptide): acts upstream of or within, IDA (positively regulates protein catabolic process) PMID:21700773
- Vip (vasoactive intestinal polypeptide): involved in, IDA PMID:9603988; ISO; IEA
- Sox9 (SRY (sex determining region Y)-box 9): acts upstream of or within, IDA PMID:19047045
- Cul4b (cullin 4B): acts upstream of or within, IMP PMID:18602923
- Ubr3 (ubiquitin protein ligase E3 component n-recognin 3): involved in, ISO; IEA
- Hsp90aa1 (heat shock protein 90, alpha (cytosolic), class A member 1): involved in, IEA
- Hspa5 (heat shock protein family A (Hsp70) member 5): involved in, IDA PMID:18923430
- Tnfaip3 (tumor necrosis factor, alpha-induced protein 3): acts upstream of or within, IDA PMID:18952128 | involved in, ISS; IEA; ISO
- Gpc3 (glypican 3): acts upstream of or within, IDA PMID:18477453
- Trim30a (tripartite motif-containing 30A): involved in, IMP PMID:18345001
- Wnt5a (WNT family member 5A): acts upstream of or within, ISO
- Lpcat1 (lysophosphatidylcholine acyltransferase 1): acts upstream of or within, IDA (positively regulates protein catabolic process) PMID:20018880
- Rhbdd3 (rhomboid domain containing 3): acts upstream of or within, IDA PMID:23610400
- Gga3 (golgi associated, gamma adaptin ear containing, ARF binding protein 3): acts upstream of or within, IGI with Gga1 (positively regulates protein catabolic process) PMID:22836275
- Dcaf1 (DDB1 and CUL4 associated factor 1): acts upstream of or within, ISO | involved in, IEA; ISO
- Sox17 (SRY (sex determining region Y)-box 17): involved in, IDA PMID:20802155
- Rhbdd1 (rhomboid domain containing 1): involved in, ISO; ISS PMID:18953687; ISS PMID:22624035
- Cblb (Cbl proto-oncogene b): acts upstream of or within, IMP (positively regulates protein catabolic process) PMID:14973438
- Itch (itchy, E3 ubiquitin protein ligase): acts upstream of or within, IDA PMID:14973438; IMP (positively regulates protein catabolic process) PMID:14973438
- Gga1 (golgi associated, gamma adaptin ear containing, ARF binding protein 1): acts upstream of or within, IGI with Gga3 (positively regulates protein catabolic process) PMID:22836275
- Tnfsf12 (tumor necrosis factor (ligand) superfamily, member 12): acts upstream of or within, ISO PMID:18952128
- Mylip (myosin regulatory light chain interacting protein): involved in, IDA PMID:19520913
- Tiparp (TCDD-inducible poly(ADP-ribose) polymerase): acts upstream of or within, ISO PMID:23275542
- Oaz2 (ornithine decarboxylase antizyme 2): involved in, IDA PMID:24967154; IEA
- Crebrf (CREB3 regulatory factor): involved in, ISS; ISO
- Pttg1ip (pituitary tumor-transforming 1 interacting protein): acts upstream of or within, ISO
- Nedd4 (neural precursor cell expressed, developmentally down-regulated 4): acts upstream of or within, IDA PMID:11748237; ISO
- Asb11 (ankyrin repeat and SOCS box-containing 11): involved in, IBA

Genes annotated directly: involved in, IEA; ISO (23):
- Amer1 (APC membrane recruitment 1)
- Axin1 (axin 1)
- Ddrgk1 (DDRGK domain containing 1)
- Dtl (denticleless E3 ubiquitin protein ligase)
- Ezr (ezrin)
- Faf1 (Fas-associated factor 1)
- Msn (moesin)
- Ndufa13 (NADH:ubiquinone oxidoreductase subunit A13)
- Nkd1 (naked cuticle 1)
- Nsf (N-ethylmaleimide sensitive fusion protein)
- Plk2 (polo like kinase 2)
- Rbx1 (ring-box 1)
- Rdx (radixin)
- Rilp (Rab interacting lysosomal protein)
- Rnf41 (ring finger protein 41)
- Sec22b (SEC22 homolog B, vesicle trafficking protein)
- Snf8 (SNF8, ESCRT-II complex subunit, homolog (S. cerevisiae))
- Stx5a (syntaxin 5A)
- Tnf (tumor necrosis factor)
- Ufl1 (UFM1 specific ligase 1)
- Vcp (valosin containing protein)
- Vps28 (vacuolar protein sorting 28)
- Vps35 (VPS35 retromer complex component)

Genes annotated directly: involved in, ISO (14):
Atg4b, Atp5if1, C4bp, Fbxo11, Gja1, Gsk3b, Mapk15, Nedd4l, Ppp2r3a, Rab7, Rgn, Snx1, Vps11, Zp3r

Genes annotated directly: involved in, ISS; IEA; ISO (5):
- Ubxn2a (UBX domain protein 2A)
- Atg7 (autophagy related 7)
- Foxo1 (forkhead box O1)
- Egln2 (egl-9 family hypoxia-inducible factor 2)
- Sorl1 (sortilin-related receptor, LDLR class A repeats-containing)

Further genes annotated to more specific terms (142):
Bbs7, Rnft2, Sumo2, Snx9, Apoe, Prkn, Akt1, Gba1, Xbp1, Pcsk9, Zfand2a, Ptk2b, Cd81, Klhl40, Rchy1, Fbxw8, Ecscr, Tnfrsf1b, Rnf40, Trib2, Il33, Usp13, Rad23a, Dab2, Agbl4,
Tmem67, Tgfb1i1, Kcne2, Sirt1, Cbfa2t3, Disc1, Bag6, Smurf1, Trim67, Pabir2, Dnajb2, Adam9, Plk1, Cav1, Trib1, Psmd10, Abca2, Rnf185, Clu, Herpud1, Snx33, Traf7, Hspa1b, Mapk8, Gsk3a,
Trf, Trem2, Sh3d19, Adra2a, Tmtc3, Aurka, Atxn3, Sumo1, Bcap31, Gabarap, Trib3, Rgma, L3mbtl3, App, Nop53, Stub1, Zer1, Ifng, Rnft1, Det1, Tmem259, Cdc20b, Sgta, Csnk1d, Zyg11b,
Fbxo22, Sumo3, Pias1, Rnf180, Mtor, Ccdc22, Paqr3, Plk3, Sh3rf2, Fzr1, Nub1, Mapk9, Ubqln2, Csnk1a1, Ccdc6, Ptk2, Neurl3, Marchf2, Cop1, Cdk1, Dda1, Prickle1, Lrp1, Rnf139, Tmx1,
Bcap29, Nrdc, Osbpl7, Set, Sirt6, Hspbp1, Axin2, Dvl1, Hamp2, Egf, Gclc, Socs5, Psen2, Laptm5, Hspa1a, Fbxw7, Psen1, Socs4, Gpld1, Fmr1, Sik2, Il1b, Mdm2, Cdc20, Ubqln1,
Ube2v2, Ppef1, Adam8, Agtpbp1, Nupr1, Usp5, Chfr, Rack1, Nkd2, Bag2, Sirt2, Csnk1e, Pacsin3, Ldlr, Lrrk2, Pten, Pabir1

GO term: positive regulation of protein catabolic process
Any process that activates or increases the frequency, rate or extent of the chemical reactions and pathways resulting in the breakdown of a protein by the destruction of the native, active configuration, with or without the hydrolysis of peptide bonds.
Identifier: GO:0045732
Synonyms: positive regulation of cellular protein breakdown; positive regulation of cellular protein catabolic process; positive regulation of cellular protein catabolism; positive regulation of cellular protein degradation; positive regulation of protein breakdown; positive regulation of protein catabolism
Parent terms: is a positive regulation of catabolic process; is a regulation of protein catabolic process; is a positive regulation of protein metabolic process
Regulates: positively regulates protein catabolic process
Child terms with annotated genes: positive regulation of low-density lipoprotein particle receptor catabolic process (3); positive regulation of membrane protein ectodomain proteolysis (16); positive regulation of proteasomal protein catabolic process (113); positive regulation of protein catabolic process in the vacuole (5); positive regulation of chaperone-mediated autophagy (1); positive regulation of ubiquitin-dependent protein catabolic process (105)
